Set: PMC10087102-LSA-2023-02054 TableS3.xlsx-shDicer P-Adj 0 001 Down-gene Id
Species: Homo sapiens
Database: Enrichr library Rummagene signatures
Study: PMC10087102
Set type: gene sets mined from supplementary tables of open-access papers
Resource: https://rummagene.com/

Labelled down (680):
F2, PPP1R12C, SMOC2, HOXC10, NOVA1, ARMCX3, TINCR, BCL6B, DNAJB13, CTF1, MRPL14, TNFRSF12A, CCDC102A, SOX8, CD70, CACNG8, OPA3, FBXL16, MAGEE1, ATP6V1G1, SET, SCART1, NAPSA, BEX1, ZNF267,
CCDC117, GSTP1, SLC1A6, CDH4, NXPH1, E2F8, SV2C, MAPK8IP1, FBXW2, TXLNA, GPR180, COQ4, CRISPLD1, RPP25, MPPED1, APEX2, ELFN1, ARL4C, WDR24, BARX1, GSTM2, GDF6, SORCS2, TFB2M, AP5Z1,
PCDH19, PCDH9, WASHC2A, NAP1L2, SALL4, SS18L1, UTS2R, KLF12, AMDHD2, UQCR10, CPNE2, H1-3, SCARF2, CCDC9, CTU2, SYNE1, RFPL3, SERPINB9, PPP1R7, POLR1G, COMMD6, AP2A1, DLK2, RPS2, TONSL,
RCBTB2, GSG1L, FAM110C, NDUFC2-KCTD14, RECQL4, DNASE1L2, E2F5, PTAFR, LRFN5, MAP7D2, HDX, PHACTR3, MRPL50, NPM2, YARS1, PTP4A2, ZIC5, HNRNPH2, ZNF836, NQO1, FOXF1, CASS4, FLRT1, DNM1, PEF1,
GABRE, SEC61B, NIPSNAP3A, CHTF18, ST8SIA1, ZNF22, ALG1, SCN4A, LAMP1, ESS2, NXNL2, CRY1, TRPV4, HAAO, TGDS, CAV3, NXT1, SRSF4, DNAH8, TRMO, ZSCAN22, EPSTI1, NUDT10, ATP6V1C1, RNF185,
CYP2E1, KCNC3, KLF11, WNK3, RIMBP2, FBLN2, PCDH17, WASHC5, ADCYAP1R1, TBC1D13, TCIRG1, TMEM184B, SIX2, MEI4, XCL1, DTX1, DNAH11, NDUFC2, B9D2, TRIM28, ZNF469, CBS, RIN2, IL4I1, PMEPA1,
HNF4G, HSCB, MEN1, MN1, TMEM200A, UCHL3, DNAJC5, CDC14C, RBIS, METTL24, SLITRK5, KDELR3, PI15, TMEM179, RRP9, GRIN2D, FANK1, ADARB2, RIPK2, GPX3, ADGRA1, MYH14, ONECUT1, COPS9, KCNK15,
CNTN4, ZNF333, CD40, CYP7B1, EPS8L1, OTX2, C5, MFSD12, GYPC, MYCBP2, WDR90, CCDC116, ARHGAP40, TULP2, RUNX1T1, MECR, ZNF324B, RRAGA, CDC14B, FGFR3, GINS4, TPRG1, LRRCC1, GALNS, SNN,
CELF4, FUOM, PER1, TRIM62, RRAGB, ZNF136, NAGPA, CCZ1B, NKAIN3, TRAPPC2L, CTSF, ABCA1, TCEAL9, NKAIN1, ISOC2, RAB40A, PPP1R14A, CCZ1, SIRAL1, RNF26, PCBP3, RFPL2, BRINP3, SP9, TPTEP2-CSNK1E,
CSTF2, CNTN3, RORB, RPUSD4, SLC38A7, RAB40AL, PM20D1, INA, BIN1, CASQ2, TRO, SLC52A1, COL27A1, CFAP77, TAF6L, BORA, PLTP, S1PR3, UTP23, URM1, SPATC1L, HTR2C, ZNF841, WNT6, SLC7A5,
KCNH5, SMARCB1, SUMO3, RUBCNL, GPR50, ABCG5, TLE4, MAGEL2, ATP6V0D1, LBX2, MYL3, UNCX, KHDRBS1, CT55, TRUB2, TMEM47, MORN2, WASHC2C, FKRP, HVCN1, ZBTB6, GPC5, SGF29, PIBF1, PXDN,
EIF5A2, B4GALNT1, DNAAF3, PWWP3B, CADM2, CDCA5, TBC1D32, IQSEC3, SLC16A5, RGS17, MAJIN, SLC39A4, STEAP1, SMPD3, MRPL48, EFCAB12, DACH2, SP140, POLR3F, RAB40B, MCF2, TEDC2, SERPINF1, AMOT, SHROOM2,
CHRNA3, RASIP1, ESPNL, FOLH1, TPP1, F13B, KY, SLC6A1, FNDC1, ITPRIPL1, FOLH1B, NDUFA10, ZNF24, PAQR4, CDH12, ADAMTS12, MSH4, KCNQ2, SLCO6A1, MGAT3, SLC38A3, LRRC32, XRN2, SNX5, PHKG2,
PPP1CA, BMPER, MAFG, CHST2, FLNC, VPS11, RBM4B, MAP1A, GINS2, HOXC11, DPYSL4, RCC1, U2SURP, CLEC4F, CD207, DRC8, TMEM114, SFRP1, PCDH10, NCAM2, CTNND2, RASGRF1, DUSP9, LRRIQ3, GDF10,
SPINK5, OLFM1, MRPL34, GRM7, ST6GAL2, MARK2, FZD10, VILL, COL5A1, ADAM32, BAIAP3, STEAP1B, LHX6, BBLN, PSMB7, ALKAL2, THOC3, GATA5, KLF5, COL2A1, NMRAL1, NEK10, DOLPP1, TPD52L2, FGF17,
PUM1, ULBP3, SLC52A2, SPOCK3, BRMS1, HOXA2, NHLH2, TSLIG1, BCL2L12, RSPH4A, ABITRAM, SAMD3, LDB2, DMRTA2, GPR143, IFT172, MAOB, GALNTL6, NTNG1, BEX4, PDE3A, SLC25A43, TPH1, OBI1, SPRY3,
AANAT, HDAC1, SNTG2, KLC3, IGFBP4, DIS3, POLD1, ESRRG, HCCS, TST, PACRG, AZIN2, TSC2, PRKX, ARHGEF33, SPTLC1, PDCL, RBM26, RPUSD1, TOM1, DTYMK, DKK2, TSPAN4, ZFX, MIGA2,
DENND1C, ZNF367, ARMCX6, ZC3HAV1L, GIPR, UNC5D, ZNF579, CERS3, RCBTB1, DNAAF11, DYNC2I2, TMEM220, MORN4, RFPL4A, INTS5, PARVB, XCL2, STEEP1, SSRP1, MDGA2, GNPTG, PNMA8A, ALG1L2, GMPPB, ULBP1,
DUSP2, DNAH10, CREB3L1, CRY2, ATP6V1H, EN2, CHRNA4, MXD3, ARHGAP25, ZIC2, IRF3, SETSIP, FBXL6, NIPSNAP3B, RAMP1, TAF12, CRACR2A, ANP32B, STK32B, ULBP2, SPARC, FTCD, LAMA2, STIP1, RFPL1,
PDLIM4, GABRB3, GHRHR, PAM16, ZNF324, CILP2, SLC6A17, KIF9, PER2, PLEKHA4, GRM4, PUS3, ZIC3, CTSH, SLC27A4, SLC7A3, TRIM71, INSYN2A, UQCC5, LYG1, ADGRL3, SLC5A12, IBA57, COMMD9, RABEP2,
HDHD5, CCDC170, DRC3, CNN2, ZNF880, GAS1, CIZ1, PPFIA3, HSPH1, INAFM1, NDFIP2, IQCC, BDH1, STAT6, GOLGA2, ZNF670, FTL, ZC3H12D, ZNF532, PPP6C, CACNA1H, MTERF4, WNK2, TMEM39B, DDX17,
FSIP2, TOMM40, HMG20B, EMILIN2, IL12RB2, PRPF4, SLC68A1, ESF1, PLIN2, PUF60, NUDT11, KCTD5, SH3PXD2A, SLC35B2, MFSD1, SNX32, PBLD, CCDC88B, RAB3C, NOL3, ITGA8, ODF2, PCYT1B, RIPK1, TBL3,
THOC6, CPS1, ZBTB46, DMC1, RPL12, FBXL7, PANX2, ARL10, KCNT2, ATG2A, TUBA8, RBBP4, ATG4B, PC, ZNF503, ZBTB3, NKAIN4, ZBTB43, H1-0, TRADD, SLC2A10, JPH1, BCOR, SLC5A11, DECR1,
ATXN1L, ZNF768, SYNDIG1, PASK, NCBP1, TSC22D3, PTOV1, DOK5, TMEM64, CCNF, ZFTA, CLCN7, LRRC39, PUDP, ALKAL1, KCNC1, FGD5, FRRS1L, ECEL1, GPC1, POMK, SYT11, CDK20, GABBR2, STK25,
SPA17, TM2D2, GNA14, CALHM2, NLRP14, DSTN, CXCL12, H2BC13, SLC13A3, RFPL4AL1, RPS6, KCNQ3, FBXL3, TRIM17, NEFM, SP140L, SWI5, EHD2, CCDC157, VIM, KLHL4, RET, NUP188, RAPSN, IL1RAPL2,
U2AF1, DNAJC8, ARMCX5-GPRASP2, GSTM4, HAND1, MAGED2, CSNK1E, NINJ2, ABHD3, NAP1L3, HCFC1, KLRG2, ABCG8, CTXND1, EIF3I, MMP16, AP2S1, MZT1, BRF2, SYT1, CCDC86, SLC25A53, TAF1C, SNAI2, MOSPD1,
GPRASP2, CDH23, PAX1, TMEM250, ICAM5, ZMAT4, ODAD3, TFIP11, AGMAT, PLAGL1, SH3BP5L, NR1H3, PRKY, KCNJ15, SLC12A8, KCNJ6, PTPN5, GIPC3, PHYHD1, BEX2, MAPK15, DBP, USP51, ACSS3, CRMP1,
NAPA, GDAP1, PYCR1, SSPN, ACAN
